vitiligo
Homo sapiens, DISEASES (Jensen lab), knowledge channel; confidence from 1 to 5

An autoimmune disease that causes depigmentation of patches of skin resulting from loss of function or death of melanoctyes.

Identifier: DOID:12306
Synonyms: SLEV1; vitiligo-related systemic lupus erythematosus; VTLG
Parent terms: is a autoimmune disease of skin and connective tissue; is a Hypopigmentation

Genes annotated directly (2):
- NLRP1 (NLR family pyrin domain containing 1): confidence 5, MedlinePlus
- PTPN22 (protein tyrosine phosphatase non-receptor type 22): confidence 5, MedlinePlus
